# NGFR

Organism: Homo sapiens
Source: miEAA, NPInter mature

microRNAs (11):
- hsa-miR-125a-3p
- hsa-miR-139-3p
- hsa-miR-186-3p
- hsa-miR-2114-3p
- hsa-miR-296-3p
- hsa-miR-3194-5p
- hsa-miR-484
- hsa-miR-498-5p
- hsa-miR-513a-3p
- hsa-miR-552-3p
- hsa-miR-554
